positive regulation of peptidyl-lysine acetylation
Danio rerio, Gene Ontology annotations

Any process that activates or increases the frequency, rate or extent of peptidyl-lysine acetylation.

Identifier: GO:2000758
Parent terms: is a positive regulation of protein acetylation; is a regulation of peptidyl-lysine acetylation
Regulates: positively regulates peptidyl-lysine acetylation
Aspect: biological process
Evidence codes: ISS sequence or structural similarity

Genes annotated directly (1):
- dip2ba (DIP2 acetate--CoA ligase B (putative)a): involved in, ISS
